BISACODYL
Homo sapiens, Probes & Drugs

Targets (25):
- ABCB11 (ATP binding cassette subfamily B member 11): biochemical pActivity 4.25
- ADRA1A (adrenoceptor alpha 1A): cellular pActivity 5.05
- ADRA2A (adrenoceptor alpha 2A): biochemical pActivity 5.26
- AQP3 (aquaporin 3 (Gill blood group)): negative modulator
- ATP1A1 (ATPase Na+/K+ transporting subunit alpha 1): inhibitor
- ATP1A2 (ATPase Na+/K+ transporting subunit alpha 2): inhibitor
- ATP1A3 (ATPase Na+/K+ transporting subunit alpha 3): inhibitor
- ATP1A4 (ATPase Na+/K+ transporting subunit alpha 4): inhibitor
- ATP1B1 (ATPase Na+/K+ transporting subunit beta 1): inhibitor
- ATP1B2 (ATPase Na+/K+ transporting subunit beta 2): inhibitor
- ATP1B3 (ATPase Na+/K+ transporting subunit beta 3): inhibitor
- CYP2C9 (cytochrome P450 family 2 subfamily C member 9): biochemical pActivity 4.8; cellular pActivity 5.0
- CYP3A4 (cytochrome P450 family 3 subfamily A member 4): biochemical pActivity 5.1
- ESR1 (estrogen receptor 1): biochemical pActivity 5.05
- FXYD2 (FXYD domain containing ion transport regulator 2): inhibitor
- GPR55 (G protein-coupled receptor 55): biochemical pActivity 6.04
- HIF1A (hypoxia inducible factor 1 subunit alpha): biochemical pActivity 6.2
- KDM4E (lysine demethylase 4E): biochemical pActivity 4.4
- LEF: biochemical pActivity 6.5
- LMNA (lamin A/C): biochemical pActivity 5.0
- OPRK1 (opioid receptor kappa 1): cellular pActivity 5.81
- PDE4A (phosphodiesterase 4A): biochemical pActivity 4.6
- SLC6A3 (solute carrier family 6 member 3): biochemical pActivity 6.35; cellular pActivity 5.71
- STAT6 (signal transducer and activator of transcription 6): biochemical pActivity 6.4
- TSHR (thyroid stimulating hormone receptor): biochemical pActivity 5.75
